Transcription factor: ZNF736 (zinc finger protein 736)
Species: Homo sapiens
Database: ChEA3 tissue library, brain
Content: genes co-expressed with the factor in samples of this tissue

Co-expressed genes (300):
FAM241A, RPAP2, FRK, XAF1, SULT1B1, TIGD1, ADAM32, ASTN2, ANKRD36BP2, WDPCP, MIPOL1, KYNU, ADGRB3, CFLAR, TMEM212, SHISA9, SZT2, BLOC1S6, KPNA5, NEDD4, CSMD1, CFAP69, HTN1, LRRC7, TMEM45A,
NOPCHAP1, ERVW-1, AL023806.1, MAGI2, ATP9B, FAM228B, UNC80, FBXO15, CLN5, KCNE4, GRIA2, B4GALNT2, TBC1D8B, NTRK3, ZSCAN30, CCDC144A, ZNF471, FSIP2, CCDC125, SFT2D2, VPS13C, ABCA9, INTU, TTN, NBEA,
ACOT11, MCF2L2, ASB3, LYST, CYSLTR1, SOD2, ZC3H11D, DPY19L2P1, CCDC88A, ATP10B, HERC1, AKR1B15, ODF2L, TMEM182, GRIA3, KCNV1, MORC4, ZEB2, CAPS2, MYORG, ZNF483, CSMD3, MYLK3, CCDC144BP, AP000769.1,
CPLANE1, C4BPB, ZNF638, C4orf50, PARP15, TAOK1, NAV3, KIAA1328, ANKRD36, ABCA6, SYNE1, NFAT5, APOL4, RP11-47I22.4, LRP1B, PCDH9, JMJD1C, GXYLT1P3, SCN1A, GRIK2, CYB5R4, ARHGAP15, TNIK, RP11-749H20.3, CHD9,
ANKRD36C, SNTG1, KLRD1, KALRN, RYR2, TRAPPC3L, CDKL5, FCRL5, MAP2, ABCC9, GADL1, SMG1P3, RABGAP1L, TPH2, RP11-536C10.3, REL, RGPD6, DMD, CFAP54, EPPIN, CACNB4, EPHA6, SMG1P1, CTD-2554C21.2, HYDIN2,
CREBRF, PTPN4, TBC1D8, FUT9, ARAP2, POTEC, AC008072.1, DGKI, ZNF519, SLC8A1, PEG3, SMG1, DST, GRM7, ATXN1, RALGAPA1, PCLO, GRIN2B, PUS7L, STXBP5L, SEPTIN7, TCAF2, SLC4A10, RDH16, OPHN1,
BIRC6, GRM5, WDFY3, HTN3, MACF1, DNAJC10, PDE4DIP, FTO, KCNB1, TANC2, ARHGAP21, VPS13B, HACE1, EFCAB6, AP002962.1, TRPS1, CACNA1E, ERC2, RGPD8, DPY19L2P2, GABRA4, CCDC144CP, IGFL4, RP11-153M7.3, ADAMTSL3,
SYT16, SLC16A7, FMN1, CCSER1, ANK2, UBR3, BLTP1, AKT3, ATXN3, DNAH7, NRXN1, REV3L, MYCBP2, BDP1, SPTLC3, TMEM132B, RAPGEF2, PPP1R9A, ABCA5, ALPK1, REPS2, BRAF, IL1RAPL1, ZNF37BP, PCM1,
CCDC30, SMARCA2, KMT2C, SNX18P3, MRTFB, KLHL24, VPS13A, ZNF37A, RNF180, MAGI1, PHC3, FER, VPS13D, ORC4, RYR3, DELEC1, UBE3A, LMO7, LDHAL6CP, REXO1L1P, STXBP5, KCTD16, USP17L11, ANKRD20A5P, ANKRD20A19P,
NEGR1, PLCB1, ZNF460, LRRTM3, NF1, SLC38A6, ABO, TAOK3, DDX6, VCPIP1, PPP1R12A, SAMD12, DNM1P51, CDC42BPA, SHPRH, WDR17, JMY, RASEF, MDGA2, SPATA6L, AGBL4, CSRNP3, TCF4, RP11-484L7.2, AL354822.1,
PPFIA2, MYO9A, APC, DNAH6, SNX13, C8orf34, GOLGB1, FAM171B, CPEB4, HECW2, DLGAP2, FAT3, AJAP1, ANKRD36B, NETO1, OGA, GUCY1A2, GABRA2, DLG2, AKAP11, FAM153B, PRKCA, PRSS51, SRD5A1, EYS,
NEK10, CSPG4P12, BMS1P1, ARHGEF12, DOCK4, RP11-10G15.4, AMY2B, PEAK1, UNC79, SCN8A, OTOGL, BAZ2B, ERICH3, FMO5, FLRT2, CIT, CACNA1C, SLC22A24, NALCN, USP17L2, ERBB4, KLF8, FRYL, DZIP3, MATR3
